Disease: Pierson syndrome
Species: Mus musculus
Database: Alliance of Genome Resources disease annotations
Description: A syndrome characterized by nephrotic syndrome with diffuse mesangial sclerosis, proteinuria, microcoria, absence of the pupillary dilator muscle in the iris, ciliary muscle atrophy, and abnormal eye development with lens-shape, retinal and corneal anomalies that has material basis in homozygous or compound heterozygous mutation in the LAMB2 gene on chromosome 3p21.
Identifier: DOID:0060852
Synonyms: congenital nephrotic syndrome with ocular abnormalities and congenital myasthenic syndrome; microcoria and congenital nephrotic syndrome; microcoria-congenital nephrosis syndrome; microcoria-congenital nephrotic syndrome
Parent terms: is a autosomal recessive disease; is a nephrotic syndrome; is a pupil disease; is a Multiple Abnormalities; is a Eye Abnormalities
Evidence codes: IEA electronic annotation; TAS traceable author statement

Associated genes (2):
- Tns2 (tensin 2): implicated, TAS (Tns2<nph>) PMID:16688531
- Lamb2 (laminin, beta 2): implicated, TAS (Lamb2<npht>) PMID:24293254; TAS (Lamb2<tm1Jrs>) PMID:16452099 | implicated via orthology, IEA based on LAMB2 (Hsa)

Shown not to apply (1):
- Lamb2 : not implicated, TAS (Lamb2<em1Jhm>) PMID:29263159
